GO term: phosphatase binding
Species: Schizosaccharomyces pombe
Database: Gene Ontology annotations
Description: Binding to a phosphatase.
Identifier: GO:0019902
Parent terms: is a enzyme binding
Child terms with annotated genes: protein phosphatase binding (2)
Aspect: molecular function
Evidence codes: IBA biological aspect of ancestor

Genes annotated directly (1):
- cnb1 (calcineurin regulatory subunit B): enables, IBA

Further genes annotated to more specific terms (2):
ekc1, SPOM_SPAC6B12.13
